Organism: Homo sapiens
Source: Probes & Drugs

Targets (6):
- CHRM1 (cholinergic receptor muscarinic 1): biochemical pActivity 5.28
- CYP2D6 (cytochrome P450 family 2 subfamily D member 6 (gene/pseudogene)): biochemical pActivity 4.8
- HIF1A (hypoxia inducible factor 1 subunit alpha): biochemical pActivity 4.5
- LMNA (lamin A/C): biochemical pActivity 7.2
- NFKB1 (nuclear factor kappa B subunit 1): biochemical pActivity 6.93
- THPO (thrombopoietin): biochemical pActivity 5.15

Compound: (-)-Brompheniramine
